Disease: bacterial gastritis
Species: Danio rerio
Database: Alliance of Genome Resources disease annotations
Description: A gastritis that involves inflammation of the stomach lining caused by bacteria. The disease has symptom abdominal pain, has symptom indigestion, has symptom ulcer formation, has symptom abdominal bloating, has symptom nausea and has symptom vomiting.
Identifier: DOID:4033
Parent terms: is a bacterial infectious disease; is a gastritis
Evidence codes: IEA electronic annotation

Associated genes (6):
- cxcl8a (C-X-C motif chemokine ligand 8a): implicated via orthology, IEA based on CXCL8 (Hsa)
- jak2b (Janus kinase 2b): marker via orthology, IEA based on JAK2 (Hsa)
- cxcl8b.1 (C-X-C motif chemokine ligand 8b, tandem duplicate 1): implicated via orthology, IEA based on CXCL8 (Hsa)
- jak2a (Janus kinase 2a): marker via orthology, IEA based on JAK2 (Hsa)
- mir146a (microRNA 146a): marker via orthology, IEA based on MIR146A (Hsa)
- cxcl8b.3 (C-X-C motif chemokine ligand 8b, tandem duplicate 3): implicated via orthology, IEA based on CXCL8 (Hsa)
